Organism: Saccharomyces cerevisiae S288C
Source: Alliance of Genome Resources disease annotations
Evidence codes: IEA electronic annotation

Associated genes (1):
- CDC15 (serine/threonine protein kinase CDC15): implicated via orthology, IEA based on MAP3K1 (Hsa)

Disease: 46,XY sex reversal 6
A 46 XY sex reversal characterized by an XY karyotype, phenotypically female genitalia and failure to develop secondary sexual characteristics at puberty including menstruation that has material basis in heterozygous mutation in the MAP3K1 gene on chromosome 5q11.2.
Identifier: DOID:0111769
Synonyms: 46,XY GONADAL DYSGENESIS, PARTIAL OR COMPLETE, MAP3K1-RELATED; 46,XY sex reversal, type 6; MAP3K1-related 46,XY sex reversal, partial or complete; SRXY6
Parent terms: is a autosomal dominant disease; is a 46,XY complete gonadal dysgenesis
